microRNA set: mir-3116
Organism: Homo sapiens
Source: miEAA, miRBase Family precursor

microRNAs (2):
hsa-mir-3116-2, hsa-mir-3116-1
